microRNA set: LOXL2
Species: Homo sapiens
Database: miEAA, NPInter mature

microRNAs (28):
- hsa-miR-125a-3p
- hsa-miR-105-3p
- hsa-miR-148b-3p
- hsa-miR-4465
- hsa-miR-425-3p
- hsa-miR-3173-3p
- hsa-miR-506-3p
- hsa-miR-631
- hsa-miR-103a-2-5p
- hsa-miR-26a-2-3p
- hsa-miR-125b-5p
- hsa-miR-204-5p
- hsa-miR-498-5p
- hsa-miR-764
- hsa-miR-4261
- hsa-miR-211-5p
- hsa-miR-591
- hsa-miR-1297
- hsa-miR-1471
- hsa-miR-26b-3p
- hsa-miR-512-3p
- hsa-miR-4304
- hsa-miR-619-3p
- hsa-miR-31-3p
- hsa-miR-331-3p
- hsa-miR-1207-3p
- hsa-miR-4319
- hsa-miR-1305
